Organism: Mus musculus
Source: miEAA, GO Annotations indirect mature

microRNAs (30):
- mmu-miR-139-5p
- mmu-miR-101a-3p
- mmu-miR-212-3p
- mmu-miR-139-3p
- mmu-miR-323-5p
- mmu-miR-759
- mmu-miR-129-5p
- mmu-miR-3102-5p
- mmu-miR-34c-5p
- mmu-miR-34b-5p
- mmu-miR-3057-5p
- mmu-miR-3110-5p
- mmu-miR-5135
- mmu-miR-709
- mmu-miR-5107-5p
- mmu-miR-1199-5p
- mmu-miR-298-5p
- mmu-miR-449b
- mmu-miR-5125
- mmu-miR-34a-5p
- mmu-miR-449c-5p
- mmu-miR-26b-5p
- mmu-miR-804
- mmu-miR-665-3p
- mmu-miR-1195
- mmu-miR-1897-5p
- mmu-miR-3089-5p
- mmu-miR-449a-5p
- mmu-miR-132-3p
- mmu-miR-692

microRNA set: cyclooxygenase pathway (GO:0019371)
